Organism: Saccharomyces cerevisiae S288C
Source: Gene Ontology annotations
Aspect: biological process
Evidence codes: IMP mutant phenotype

Genes annotated directly (3):
- CUP9 (Cup9p): involved in, IMP PMID:10850718; IMP PMID:17005992; IMP PMID:18708352; IMP PMID:9427760
- CYC8 (transcription regulator CYC8): involved in, IMP PMID:18708352
- TUP1 (chromatin-silencing transcriptional regulator TUP1): involved in, IMP PMID:18708352

GO term: negative regulation of dipeptide transport
Any process that stops, prevents or reduces the frequency, rate or extent of dipeptide transport.
Identifier: GO:2000879
Parent terms: is a regulation of dipeptide transport; is a negative regulation of oligopeptide transport
Regulates: negatively regulates dipeptide transport
